regulation of vesicle fusion (GO:0031338)
Drosophila melanogaster, FlyEnrichr library GO Biological Process 2018

Set type: genes annotated to a Gene Ontology biological process

Genes (11):
car, dor, lt, Rab3, Syt1, Syt4, Vps11, Vps16A, Vps16B, Vps33B, Vps39
